# Pax3 (paired box 3) (part 2 of 3)

Organism: Mus musculus
Source: UniBind robust binding sites
Method: ChIP-seq peaks with a well-placed motif match, within 1000 bases of a transcription start site; from most of the collection's experiments

Genes with a site, most supported first, continued:
Gm4478, Gns, Tbk1, Xpot, Kics2, Gm47582, Mon2, Gm47726, Usp15, ENSMUSG00000099088, Gm4129, Tafa2, Lrig3, ENSMUSG00000112208, Ctdsp2, Os9, Ddit3, ENSMUSG00000092384, LOC139637967, Gli1, Shmt2, Rdh1, Rdh16f1, Ptges3, ENSMUSG00000111947,
Gm52965, Spryd4, Timeless, Apon, Stat2, Cs, Coq10a, Rnf41, Esyt1, Gm29585, Gm47540, Mmp19, Tmem198b, Bloc1s1, Gm31793, ENSMUSG00000087111, Gm12735, Drg1, Patz1, ENSMUSG00000084211, ENSMUSG00000084310, Tcn2, Pes1, Gal3st1, Lif,
Zmat5, Uqcr10, Ewsr1, Rhbdd3, Xbp1, Ccdc117, Urgcp, Ube2d-ps, Dbnl, Ykt6, ENSMUSG00000083022, Ppia, Ccm2, ENSMUSG00000084231, Tns3, Hus1, Sec61g, 8430419K02Rik, Gm16140, 4933406G16Rik, Spred2, Slc1a4, Sertad2, Lgalsl, Gm12037,
ENSMUSG00000093168, Gm12052, ENSMUSG00000085803, Gm12055, Commd1, Commd1b, Cct4, Fam161a, ENSMUSG00000085665, Ahsa2, 1700030C12Rik, Gm47279, Rel, Ppp4r3b, Cfap36, Ccdc88a, Rps27a, Clhc1, Rtn4, Eml6, Gm29237, Gm8098, Sptbn1, ENSMUSG00000087474, Chac2,
Gm12108, Snrnp25, Stk10, Efcab9, Gm12111, Gm12114, Mat2b, Ublcp1, Rnf145, Ebf1, Gm37695, Gm12160, ENSMUSG00000076031, ENSMUSG00000081251, Clint1, Havcr2, Trim7, Cdk2ap1rt, Irgm1, Gm12187, Ifi47, Zfp62, Mgat1, Rnf130, Tbc1d9b,
Gm12195, Mrnip, Mir6919, Canx, Cby3, Mir804, Gm12200, Zfp354c, Hnrnpab, Rmnd5b, Xtbd1, Ppp2ca, ENSMUSG00000093006, Skp1, Gm12207, Vdac1, Hspa4, Rad50, Slc22a21, ENSMUSG00000078151, Slc36a3os, Slc36a1os, Atox1, Mfap3, Fam114a2,
Zfp672, ENSMUSG00000087347, Gm12258, Rnf187, Trim17, H2ac25, H2bc26, ENSMUSG00000106175, Trim11, 2310058D17Rik, Iba57, Gjc2, Mrpl55, 2610507I01Rik, Snap47, Jmjd4, Or2w25, Flcn, ENSMUSG00000087249, Cops3, Med9, Med9os, Pemt, Tom1l2, Drc3,
Gid4, Atpaf2, Flii, Natd1, Usp22, Rps13-ps5, Aldh3a2, Akap10, ENSMUSG00000064939, Zswim7, Ttc19, Ncor1, Ubb, ENSMUSG00000087120, Snord49b, Snord49a, 2410006H16Rik, Trim16, ENSMUSG00000086677, Pmp22, Cox10, ENSMUSG00000087497, Map2k4, Myh3, Gas7,
Usp43, Per1, Rnf227, Chd3, Cyb5d1, Naa38, Senp3, Tnfsf13os, Nlgn2, Tmem256, Ctdnep1, Elp5, ENSMUSG00000105100, Gabarap, Slc16a13, Bacc1, Rnasek, Arrb2, Psmb6, Gm12315, Slc25a11, Rnf167, C1qbp, Dhx33, Xaf1,
Ube2g1, ENSMUSG00000089224, Gm24211, Mettl16, Ovca2, ENSMUSG00000084224, Mir22hg, Pitpna, Dbil5, Gemin4, Gosr1, Eral1, Fam222b, Rpl23a, ENSMUSG00000065676, Supt6, Sdf2, Spag5, Ift20, Tnfaip1, Gm23293, Rab11fip4os2, Utp6, Atad5, Myo1d,
Ccl2, Gm17268, Cct6b, Zfp830, Slfn9, ENSMUSG00000098995, AA465934, Snord7, Heatr9, ENSMUSG00000065307, Ccl9, ENSMUSG00000081449, Heatr6, Aatf, Mrm1, Ggnbp2, Myo19, Pigw, Znhit3, Appbp2os, Ppm1d, Brip1, Brip1os, Trim37, Gm11491,
Rad51c, Tex14, ENSMUSG00000098641, ENSMUSG00000104896, ENSMUSG00000098925, ENSMUSG00000105115, Supt4a, Dynll2, Gm15892, Msi2, C030037D09Rik, Scpep1, Coil, Gm11496, ENSMUSG00000085798, Tmem100, Kif2b, Spag9, Tob1, Luc7l3, Ppp1r9b, Slc35b1, Gm29477, Zfp652, Atp5mc1,
Tbkbp1, ENSMUSG00000084936, Kpnb1, Mrpl45, Arhgap23, Snora21, Cdk12, Stard3, 1700003D09Rik, Mien1, Gm12352, Psmd3, ENSMUSG00000085955, Krt23, Krtap2-4, Krtap4-7, Krtap4-16, ENSMUSG00000091478, Dnajc7, Nkiras2, Atp6v0a1, Mir6928, Retreg3, Tubg1, Plekhh3,
Vps25, Coa3, Cntd1, Aoc3, Rnd2, Rdm1, ENSMUSG00000065767, ENSMUSG00000064702, Dhx8, Meox1, Grn, Gm25337, Gjc1, Hexim1, Map3k14, ENSMUSG00000078635, Gosr2, C130046K22Rik, Arf2, Mapt, Gm11624, Mrc2, Map3k3, Ddx42, Ccdc47,
Smarcd2, Tcam1, Polg2, Ddx5, Kpna2, ENSMUSG00000083356, 1810010H24Rik, Nol11, Gm11714, Pitpnc1, Psmd12, Prkca, Wipi1, Abca8b, Map2k6, Sox9, ENSMUSG00000020624, Rpl38, Ttyh2, Gm11699, Kctd2, Nt5c, Jpt1, Gm25364, Grb2,
Gm11703, Tmem94, Recql5, Sap30bp, Unk, Wbp2, Acox1, Ten1, Exoc7, Ubald2, Prpsap1, Snhg16, St6galnac2, Jmjd6, Mettl23, Snhg20, ENSMUSG00000088529, Mir6516, Tnrc6c, Afmid, Tk1, Cyth1, Gm11747, ENSMUSG00000085548, Endov,
A930037H05Rik, Chmp6, Cep131, Bahcc1, ENSMUSG00000085501, ENSMUSG00000104657, Mrpl12, Slc25a10, ENSMUSG00000086929, Alyref, Anapc11, Cenpx, Lrrc45, Gm11774, Ogfod3, Hexd, Zfp750, Dtnbos, ENSMUSG00000112271, Cenpo, Ptrhd1, Gm46332, Itsn2, Gm3625, Mycn,
Nbas, ENSMUSG00000096163, Gm48607, Greb1, Gm36495, Odc1, Gm22748, ENSMUSG00000113093, Gm48290, Cpsf3, ENSMUSG00000062352, Gm25821, Iah1, Adam17, Ywhaq, Gm4419, Gm47482, Grhl1, Id2, Gm47705, ENSMUSG00000113745, ENSMUSG00000113669, Gm47860, Gm47871, Rps7,
Gm25408, Gm48100, Bcap29, Gm25913, Ccdc71l, Sypl1, 4933406C10Rik, Atxn7l1, Gm47506, Polr1f, ENSMUSG00000052376, ENSMUSG00000089043, Snx13, ENSMUSG00000113792, Ahr, Gm48236, 9130015A21Rik, Gm48264, Gm46317, Mir5099, Ifrd1, ENSMUSG00000077613, Gm47374, Gm34304, Foxg1,
1810007C17Rik, Gm40418, G2e3, Ap4s1, Gm22663, Heatr5a, Akap6, 1700104L18Rik, Gm47552, Gm10465, Sptssa, Cfl2, ENSMUSG00000113209, Baz1a, Gm20403, Gm24296, Ppp2r3c, Prorp, Psma6, ENSMUSG00000046747, Brms1l, Mbip, Pax9, Sec23a, Pnn,
Mia2, Fbxo33, Mis18bp1, Rps29, ENSMUSG00000099021, ENSMUSG00000105788, ENSMUSG00000106279, Lrr1, 9330151L19Rik, Gm49383, Gm49384, Pole2, Gm47545, 5830428M24Rik, Sos2, Gm19221, Pygl, Gm48747, ENSMUSG00000113302, ENSMUSG00000114005, Actr10, Psma3, Timm9, 2700049A03Rik, Jkamp,
L3hypdh, Pcnx4, Six1, Gm48653, ENSMUSG00000114046, Syt16, Gm39473, Syne2, Esr2, ENSMUSG00000088356, Gm35189, Fut8, Gphn, Rdh11, Rad51b, Zfyve26, Zfp36l1, Erh, Slc39a9, Sipa1l1, Zfyve1, Numb, Mideas, Fcf1, Arel1,
Gm38355, Eif2b2, Mlh3, Acyp1, Zc2hc1c, Fos, Tgfb3, Gm48008, Ift43, Cipc, Sptlc2, Gm8557, Tshr, Cep128, Ston2, Gm18504, Flrt2, Ptpn21, Gm47116, 3300002A11Rik, Foxn3, Gm26839, Efcab11, Tdp1, Nrde2,
Calm1, Gm10432, Gm48586, Gm25801, Dglucy, Fbln5, Trip11, ENSMUSG00000093579, Atxn3, Gm47042, Fam181a, Gm29508, Asb2, ENSMUSG00000090185, Serpina4-ps1, D430019H16Rik, Ccnk, Evl, Wars1, Wdr25, Gm22205, Mir667, Gm3379, Gm47187, Ppp2r5c,
Gm19605, Hsp90aa1, Traf3, Eif5, Mark3, Rd3l, B020018J22Rik, Tmem179, ENSMUSG00000103898, Gm42643, Zfp386, ENSMUSG00000105984, Gm48618, Rnu7-ps1, ENSMUSG00000113546, Macc1, Akr1c14, Akr1c18, Gm47507, Gm46401, Gm47514, Pitrm1, Idi1, Gm48574, Gm8784,
Mtr, Prl2c3, Gm2544, Prl2c2, Lyst, Gm18856, Tbce, Gm48444, Mplkip, Sugct, ENSMUSG00000113688, Yae1d1, Gm48778, ENSMUSG00000082396, H3c10, ENSMUSG00000105014, H4c12, H2ac15, H2bc15, ENSMUSG00000105580, H2bc11, Gm48356, Gm11333, Zfp322a, Abt1,
C230035I16Rik, ENSMUSG00000105109, H3c6, H2bc8, H2ac8, ENSMUSG00000104771, H3c4, ENSMUSG00000105924, H2bc6, ENSMUSG00000080741, H4c3, H4c1, D130043K22Rik, Gm11351, Prl3c1, Gm53000, Prl6a1, ENSMUSG00000089749, Prl7d1, Sox4, E2f3, Gm23206, Gm11369, Uqcrfs1, ENSMUSG00000085620,
Gm48885, Gmds, ENSMUSG00000113965, Gm54771, Serpinb9, Serpinb9b, Tubb2a, 4930447K03Rik, Psmg4, Gm47152, Gm47151, Eci2, Cdyl, Nrn1, Gm47754, Ssr1, Gm48056, Gm47530, Slc35b3, ENSMUSG00000096932, Gcnt2, Smim13, Gm26877, Tmem170b, Edn1,
Ranbp9, ENSMUSG00000112983, Mcur1, Jarid2, ENSMUSG00000088189, Dtnbp1, Mylip, Nup153, Ippk, Tes3-ps, Aspn, Omd, Cenpp, Nol8, Iars1, Spin1, Nfil3, Ror2, ENSMUSG00000112965, Sfxn1, ENSMUSG00000089341, Grk6, B4galt7, Ddx46, Pcbd2,
Ubqln1, ENSMUSG00000021557, ENSMUSG00000114526, Gm47269, Gm49354, Gm48194, ENSMUSG00000114490, ENSMUSG00000076246, Zfp935, Gm48734, Gm47584, Ptch1, Slc35d2, Gm49230, Slc71a2, ENSMUSG00000110393, Gm7896, Ramacl, Zfp708, Zfp759, Zfp458, Zfp874a, Gm38307, Zfp874b, Zfp87,
Gm26965, Zfp729b, Zfp729a, ENSMUSG00000044081, Zfp65, Tent4a, Ice1, ENSMUSG00000113909, Mrpl36, ENSMUSG00000112964, Cast, Rhobtb3, Rfesd, Arsk, Skic3, Slf1, 2210408I21Rik, 3110006O06Rik, Nr2f1, ENSMUSG00000089827, Lysmd3, Gm49223, Edil3, Atg10, Ssbp2,
Msh3, Dhfr, Zfyve16, Homer1, Gm18960, Jmy, Arsb, Gm47210, Ap3b1, Gm9776, Zbed3, Plp2rt, Gm5086, Btf3, Gm9828, Tnpo1, Gm47057, Map1b, Mccc2, Bdp1, Gtf2h2, Ocln, Kdg4, Cenph, Gm41043,
Mast4, Gm47849, Lrrc70, Dimt1, Gm48457, Smim15, ENSMUSG00000098836, ENSMUSG00000099323, Pde4d, Plk2, Setd9-ps, Gm15287, ENSMUSG00000085204, ENSMUSG00000114656, Il6st, Slc38a9, Gm26943, Mtrex, Dhx29, Gpx8, ENSMUSG00000116554, A430090L17Rik, Gm18945, Gm17509, Tmem267,
3110070M22Rik, Gm48265, Dnase1l3, Pxk, Psmd6, Top2b, Rpl15, Nkiras1, Ube2e2, Gm21738, Gng2, Nudt13, Anxa7, Sec24c, Ap3m1, Adk, Kat6b, Samd8, C130012C08Rik, Gm47907, Zmiz1, Ppif, Arf4, ENSMUSG00000090861, Tkt,
Sh3bp5, Hacl1, Btd, Gm49387, Ankrd28, Dph3, Ercc6, Gm18813, Gm49202, Glud1, Ccser2, Ghitm, Tspan14, Gm49124, 4933425B07Rik, Gm49319, Samd4, Wdhd1, Socs4, Fbxo34, Ktn1, 4930538L07Rik, Tep1, Gm26782, Zfp219,
Gm49086, Gm49256, Or5au1, Supt16, ENSMUSG00000097533, Tox4, Rab2b, Traj53, Traj54, Traj26, Traj25, Traj23, Traj22, Traj15, Traj14, Traj13, Traj5, Prmt5, Haus4, Ajuba, Psmb5, ENSMUSG00000040840, Bcl2l2, Gm20521, Gmpr2,
Nedd8, Zmym2, Ift88, Eef1akmt1, 1700039M10Rik, ENSMUSG00000097997, ENSMUSG00000102151, Gata4, Hmbox1, Ints9, Elp3, ENSMUSG00000114618, Kctd9, Ccar2, Gm4240, Nudt18, Npm2, Gm16549, Gm49295, Rb1, Itm2b, Med4, Esd, Lrrc63, Lcp1,
Gpalpp1, Nufip1, Tsc22d1, Gm30467, Akap11, Dgkh, Naa16, Mtrf1, Mir759, Pcdh17, Gm23926, Diaph3, Tdrd3, Gm9275, Pcdh9, Pou4f1, Obi1, Gm48937, 9330188P03Rik, Mir17hg, Dzip1, ENSMUSG00000085133, ENSMUSG00000115408, Dock9, Gm6254,
ENSMUSG00000115652, Pcca, Ggact, 4930594M22Rik, Gm49294, Ccdc152, Gm22031, Rimoc1, Gm2093, Oxct1, Rpl37, Ttc33, ENSMUSG00000087532, ENSMUSG00000114998, Gm20957, Dab2, ENSMUSG00000088749, Lifr, Gm49207, Wdr70, Nup155, Cplane1, Slc1a3, Gm5210, Lmbrd2,
Skp2, Capsl, Dnajc21, Brix1, Rad1, ENSMUSG00000115151, Gm29742, Adamts12, Gm41271, Npr3, Gm5144, ENSMUSG00000115441, Pdzd2, Gm48956, Otulin, Gm49233, Dap, Cpq, ENSMUSG00000088062, Laptm4b, Rida, Stk3, Vps13b, Gm48965, Gm34150,
Zfp706, Ubr5, Klf10, Gm45924, Gm24789, Gm49786, Lrp12, Oxr1, Gm24751, Angpt1, ENSMUSG00000097805, Emc2, Gm10373, Ebag9, Trps1, Gm19303, Rad21, ENSMUSG00000115137, ENSMUSG00000115657, Deptor, Gm49257, Derl1, 9130401M01Rik, Atad2, Gm23475,
Tyw2, Rnf139, Gm49356, Washc5, Nsmce2, Trib1, Gm7708, Myc, ENSMUSG00000115752, Gm49243, ENSMUSG00000115784, Phf20l1, Tg, ENSMUSG00000091412, Gm16308, Them6, Top1mt, ENSMUSG00000115332, Plec, Mroh1, Fbxl6, Slc52a2, Adck5, Zfp7, Gm49527,
Commd5, Gm49411, Gm22107, Txn2, Tst, Mpst, Gm49490, Lgals2, Nol12, Polr2f, 1700088E04Rik, Lgals1-ps2, Josd1, Gtpbp1, Rpl3, ENSMUSG00000105167, Gm24204, Tab1, Rps19bp1, Sgsm3, 8430426J06Rik, St13, Gm49444, L3mbtl2, Gm49476,
Polr3h, Xrcc6, Gm20324, Serhl, Rrp7a, Poldip3, Rnu12, Pacsin2, Mcat, Ttll12, Mpped1, Samm50, Phf21b, Siral2, Zbed4, Creld2, Alg12, Pim3, 1810021B22Rik, Sco2, Slc2a13, ENSMUSG00000086160, Lrrk2, Gxylt1, ENSMUSG00000116237,
Pus7l, Irak4, ENSMUSG00000097643, Gm49173, Slc38a1, Slc38a4, Rapgef3, Hdac7, Senp1, ENSMUSG00000097150, Asb8, Snora2b, Mcrs1, 1700120C14Rik, ENSMUSG00000095635, Tmbim6, Gm17349, ENSMUSG00000115938, Gm17058, ENSMUSG00000090500, ENSMUSG00000037438, Gm49474, ENSMUSG00000084688, Slc4a8, AU021063,
Nr4a1, Krt80, Eif4b, Igfbp6, Pfdn5, Gm24128, Prr13, Mir688, Hnrnpa1, Zfp174, Naa60, Slx4, Trap1, Tfap4, Pam16, Dnaja3, Nmral1, Nudt16l1, Gm16861, Mettl22, Gm25805, Atf7ip2, Ciita, Dexi, ENSMUSG00000087384,
Gm11172, Rmi2, Snn, Zc3h7a, 4930509G22Rik, Rsl1d1, 2610020C07Rik, Gspt1, Mir1945, Mrtfb, Parn, ENSMUSG00000089207, Marf1, Mir484, Nde1, Abcc1, ENSMUSG00000116324, Prkdc, Mcm4, Fgd4, Top3b, Mapk1, Sdf2l1, Gm24927, Smpd4,
Gm18335, Gm49684, Med15, ENSMUSG00000116936, Klhl22, Ess2, Dgcr6, Ranbp1, Dgcr8, ENSMUSG00000087556, Septin5, Cyp2ab1, ENSMUSG00000088049, Gm20615, Abcf3, Gm15760, Alg3, Eef1akmt4, Eef1ece2, Polr2h, Ephb3, Magef1, 2510009E07Rik, Senp2, Igf2bp2,
Gm49582, Etv5, ENSMUSG00000116847, Mir6362, Ahsg, Hrg, ENSMUSG00000087979, Eif4a2, Gm24201, Snord2, Snora81, ENSMUSG00000104599, St6gal1, BC106179, Bcl6, Gm37419, Gm4521, Trp63, Gmnc, Ccdc50, Gm26569, Lrrc15, Atp13a3, Gm25375, Xxylt1,
Apod, Gm49404, ENSMUSG00000116793, Gm536, Gm49705, Ncbp2, Ncbp2as2, Nrros, Bex6, Pcyt1a, Tfrc, Gm26769, Rubcn, Fyttd1, Iqcg, Rpl35a, Zfp148, 1700007L15Rik, 1600019K03Rik, Sema5b, Parp9, Dtx3l, Kpna1, ENSMUSG00000086324, Wdr5b,
Fam162a, Mix23, ENSMUSG00000093822, Polq, Tmem39a, Gm49737, Mir6540, Gm49739, Gm19522, Gramd1c, Ccdc80, Gm15640, Gm15638, Bbx, 1700116B05Rik, Nfkbiz, Rpl24, Gm28037, Zbtb11, Senp7, Tomm70a, Nit2, Filip1l, Ftdc2, Or5k1b,
4930453N24Rik, Gm11146, Mir155hg, Gm49226, Usp16, Cldn17, Tiam1, Gm37016, Il10rb, A930006K02Rik, Gm49626, Itsn1, Cryzl1, Fam243, Rcan1, Runx1, ENSMUSG00000116846, 1700029J03Rik, Cbr3, Dop1b, Morc3, Chaf1b, ENSMUSG00000076304, Gm48979, Hlcs,
Pigp, Ttc3, ENSMUSG00000116822, Ets2, Psmg1, Gm49953, Lca5l, Gm9242, Gm7043, Tfb1m, 1700102H20Rik, ENSMUSG00000116813, Tmem242, 3300005D01Rik, ENSMUSG00000076038, Rsph3b, Gm49719, Rsph3a, Gm1604a, Sft2d1, 4930506C21Rik, Gm49987, ENSMUSG00000116860, Pde10a, Gm24794,
Map3k4, 4732491K20Rik, Gm6618, ENSMUSG00000117061, Wtap, ENSMUSG00000085705, Afdn, Thbs2, Psmb1, Chd1, Zfp960, Gm5165, Gm6712, Riok2, Gm53028, Zfp53, Zfp52, 9330136K24Rik, Zfp948, Gm10509, Gm10226, Zfp760, Zfp229, Zfp995, Zfp947,
Gm7072, Zfp946, ENSMUSG00000098164, Zfp945, Zfp40, 6330415G19Rik, Zfp213, Tnfrsf12a, Gm53023, Flywch1, Gm16275, Tedc2, E4f1, Tbl3, Spsb3, Nubp2, Percc1, Tsr3, Gnptg, Chtf18, Rpusd1, Ciao3, Rhot2, Pigq, Capn15,
1700022N22Rik, Rab11fip3, Luc7l, Dusp1, Atp6v0e, Bnip1, Gm17382, Kifc5b, Bak1, Itpr3, Gm10505, Hmga1, Gm49774, Nudt3, Gm49741, Rps10, ENSMUSG00000087387, Gm49804, Snrpc, Bltp3a, Anks1, Scube3, Zfp523, ENSMUSG00000117171, Mapk14,
ENSMUSG00000087693, Kctd20, ENSMUSG00000117080, BC004004, Gm36199, Ccdc167, ENSMUSG00000117434, Gm50244, Gm50245, Dnah8, ENSMUSG00000118284, Ndufv3, Gm49999, Hsf2bp, ENSMUSG00000097305, ENSMUSG00000116414, Gm26549, Cyp4f41-ps, Zfp472, Zfp952, Zfp81, Zfp414, Hnrnpm, Rab11b, ENSMUSG00000090952,
Angptl4, Cd320, Kifc1, Rps18, Vps52, Hsd17b8, Slc39a7, Rxrb, Gm20427, Gm50336, Tap1, Psmb9, Tap2, Gm20496, ENSMUSG00000092415, Tsbp1, ENSMUSG00000082103, Gpsm3, Rnf5, Ppt2, Gm20460, Dxo, Whr1, Nelfe, Skic2,
Hspa1b, Lsm2, ENSMUSG00000073415, Vwa7, Csnk2b, D17H6S53E, Gm20522, Prrc2a, Gm17705, Atp6v1g2, Nfkbil1, H2-Q10, ENSMUSG00000092409, 2300002M23Rik, Sfta2, Ier3, Ppp1r18, Dhx16, Atat1, Mrps18b, Ppp1r10, Mir1894, Abcf1, Prr3, ENSMUSG00000092368,
Gm6034, ENSMUSG00000092277, ENSMUSG00000084750, Trim40, Ppp1r11, Polr1has, Polr1h, Zfp57, Gabbr1, H2-M3, Ptchd4, Adgrf4, Adgrf2, Ankrd66, Slc25a27, Cyp39a1, Rcan2, ENSMUSG00000070209, Runx2, Cdc5l, B230354K17Rik, Nfkbie, Slc35b2, Mymx, Polr1c,
Zfp318, Mrpl2, Klc4, Rrp36, Ppp2r5d, Rpl7l1, Bicral, Trerf1, Mrps10, Tomm6, Tomm6os, Frs3, Gm21981, Gm25201, Nfya, Oard1, Mocs1, Gm20540, Kat2b, Sgo1, Yju2, Gm16712, Sh3gl1, Dpp9, Ticam1,
Kdm4b, Lonp1, Ranbp3, Trip10, Fer, A930002H24Rik, Mir6420, Gm17133, Ralbp1, ENSMUSG00000117335, Gm49871, Twsg1, Ndufv2, Ddx11, Rab12, Arhgap28, Epb41l3, Zbtb14, ENSMUSG00000117069, ENSMUSG00000073374, Gm49902, Myl12a, Gm49910, Lpin2, Mettl4-ps1,
Gm50047, Ypel5, Lbh, Lclat1, E330032C10Rik, Gm18068, Xdh, Gm31235, Gm49881, Gm31328, Slc30a6, Gm31645, Birc6, Rasgrp3, Fam98a, Fez2, Vit, Strn, Cebpzos, Qpct, ENSMUSG00000117047, Atl2, Gm22215, Srsf7, Ttc39d,
Gemin6, Arhgef33, Cox7a2l, Thada, Gm49979, Lrpprc, Gm54542, 2010106C02Rik, Rhoq, C330024C12Rik, Calm2, Gm28676, ENSMUSG00000117414, Gm50039, Foxn2, Ston1, Gm20939, Zfp438, ENSMUSG00000080543, ENSMUSG00000117548, Arhgap12, Wac, ENSMUSG00000117505, Ccny, Snrpd1,
Mir133a-1, Mir1b, ENSMUSG00000095438, Mir1a-2, Rbbp8, Riok3, Rmc1, Mir1948, Osbpl1a, Impact, Zfp521, Gm29992, Gm50097, 4933424G05Rik, ENSMUSG00000071867, Cdh2, Gm15485, Klhl14, Dtna, Mapre2, Zfp397, Zfp24, Slc39a6, Elp2, Tpgs2,
AW554918, Pik3c3, Gm25396, Lims2, Proc, Gm5969, ENSMUSG00000097363, Map3k2, Ercc3, Epb41l4aos, Gm23639, Epb41l4a, Apc, n-R5s25, Cdc25c, ENSMUSG00000097755, Lrrtm2, Gm50145, Sil1, Gm50149, Matr3, Gm36989, Paip2, Gm50163, Spata24,
Gm50318, Cystm1, Hbegf, Gm50199, Tmco6, Wdr55, Zmat2, ENSMUSG00000065145, Pcdhb5, Pcdhb7, Pcdhgc3, Pcdh1, Rnf14, Gm23205, Gnpda1, ENSMUSG00000083766, ENSMUSG00000094137, Gm54728, Mcc, A930012L18Rik, Gm43425, Gm50263, Fem1c, ENSMUSG00000117780, Ap3s1,
Gm49973, ENSMUSG00000104521, Gm24514, Gm50289, C330018D20Rik, ENSMUSG00000086607, Gm19519, ENSMUSG00000118051, Rbm22, Rps14, Gm26403, Csnk1a1, Grpel2, 1500015A07Rik, Txnl1, Wdr7, Gm50104, Gm22567, Gm50115, Cplx4, Mir694, Gm50143, Gm24679, Chmp1b, Gm50169,
Psmg2, Cep76, Ptpn2, Seh1l, Gm26910, Mc5r, ENSMUSG00000117889, Dynap, Poli, Mbd2, Cxxc1, Mbd1, Cfap53, BC031181, Gm50313, Smad7, Gm20544, Ctif, ENSMUSG00000118294, Pias2, Ark2n, ENSMUSG00000056682, Rbfa, Naa12, Txnl4a,
D330025C20Rik, Gm41790, ENSMUSG00000117888, ENSMUSG00000117842, 4930445N18Rik, 4930592I03Rik, Gm50416, Tshz1, Zfp407, Cyb5a, Timm21, Fbxo15, Socs6, Tmx3, Gm45871, Gm48683, Ppp6r3, Ndufs8, ENSMUSG00000024869, Gm16312, Nudt8, 4833408A19Rik, Cdk2ap2, ENSMUSG00000117718, Rce1,
Mrpl11, Rin1, LOC132660285, Yif1a, ENSMUSG00000098803, Drap1, AI837181, Efemp2, Fam89b, Znrd2, Gm50387, Tigd3, Pola2, Mrpl49, Fau, Arl2, Atg2a, Ehd1, Gm14963, Gm50198, Sf1, ENSMUSG00000079467, Catsperz, Vegfb, Cox8a,
Plaat3, Slc22a26, Slc3a2, Tmem179b, Hnrnpul2, Ttc9c, Uqcc3, Snora57, 1810009A15Rik, Mir5136, Gm49416, Mta2, Eef1g, Ahnak, Rab3il1, Fads2, Fen1, Tmem258, Ddb1, Tkfc, Prpf19, Mrpl16, Patl1, Mir6994, Or5a1,
Cntf, ENSMUSG00000091014, Gm50348, Gm50277, Gcnt1, Ostf1, Nmrk1, D030056L22Rik, Gm3443, Klf9, Smc5, Ptar1, Apba1, Gm16216, Gm17800, Kank1, Smarca2, Pum3, Gm28228, Gm50425, Rcl1, ENSMUSG00000117964, A930007I19Rik, Ranbp6, Il33,
Uhrf2, Mbl2, Asah2, Atad1, Acta2, Gm26902, Ifit3, Ifit3b, Gm50173, Gm50116, Pank1, Kif20b, Mir1950, Ankrd1, ENSMUSG00000117990, Pcgf5, Hectd2, Fgfbp3, Btaf1, Cpeb3, ENSMUSG00000069554, Fra10ac1, ENSMUSG00000118335, Pdlim1, Sorbs1,
Aldh18a1, Gm27042, Arhgap19, Frat2, Hoga1, Avpi1, Zfyve27, Got1, Cutc, Cox15, Dnmbp, Sec31b, Kazald1, Oga, Hps6, Gbf1, Nfkb2, 4833438C02Rik, Arl3, Wbp1l, Cnnm2, Nt5c2, Calhm1, H1f11-ps, Slk,
Col17a1, Gsto1, Gsto2, Xpnpep1, Add3, Gm50394, Smc3, Gm50402, Shoc2, Bbip1, Casp7, Ccdc186, Ablim1, 4930449E18Rik, Fhip2a, B230217O12Rik, Eno4, Emx2, Emx2os, ENSMUSG00000118291, ENSMUSG00000053117, ENSMUSG00000043623, Fam204a, Eif3a, Dennd10,
Prdx3, ENSMUSG00000096578, Zfp950, Csf2ra, Nmt2, Fam107b, Gm38348, Gm23691, Frmd4a, ENSMUSG00000086018, Gata3, Atp5f1c, Kin, Gm37520, Ankrd16, Mindy3, Gm13321, Pter, ENSMUSG00000099246, Cubn, Trdmt1, Stam, Stamos, Gm38257, Mllt10,
ENSMUSG00000081139, Gm13343, Etl4, Acbd5, Ehmt1, Nrarp, Dpp7, Npdc1, Edf1, Gpsm1, Vav2, ENSMUSG00000085766, Ralgds, Tsc1, Ttf1, ENSMUSG00000089597, Urm1, Gle1, Sptan1, Zdhhc12, Spout1, Gm14471, Cstad, ENSMUSG00000075416, BC005624,
Usp20, Gpr107, D330023K18Rik, Ncs1, Abl1, Gm13427, LOC139307843, Bbln, Gm13413, St6galnac4, ENSMUSG00000085463, C230014O12Rik, Gm13408, Gapvd1, Fbxw2, Cntrl, Stom, Gm13446, Nek6, ENSMUSG00000082931, ENSMUSG00000095278, Gm44146, ENSMUSG00000082508, Nr6a1, Gm16523,
Scai, Ppp6c, Qtman, Gm13470, Acvr2a, Mmadhc, Gm13483, Tnfaip6, Stam2, Prpf40a, Gm14035, ENSMUSG00000084938, 4930555B11Rik, Gpd2, Ermn, Cytip, Ccdc148, 5330411J11Rik, Wdsub1, ENSMUSG00000086603, Pla2r1, Gm13581, Psmd14, Gcg, Fign,
Gm13593, Ttc21b, ENSMUSG00000087467, Mir7224, Gm38236, Gm13614, Dhrs9, Ppig, Dync1i2, Metap1d, Dlx1as, Pdk1, Map3k20, Wipf1, Hoxd8, ENSMUSG00000052371, Hoxd3, Gm14425, Hnrnpa3, Gm24574, ENSMUSG00000089015, Nfe2l2, E030042O20Rik, Pjvk, Sestd1,
Ube2e3, Itprid2, Dnajc10, Gm24461, Gm25420, Itgav, Gm13684, Ctnnd1, Zdhhc5, Clp1, Ypel4, Ube2l6, Prg2, Mtch2, ENSMUSG00000091037, Gm13778, Ddb2, Pacsin3, Arfgap2, Cstpp1, Harbi1, Atg13, Ambra1, Dgkz, Phf21a,
Mir1955, Prdm11, Ext2, Alkbh3os1, Gm10801, Gm10800, Traf6, Ldlrad3, Gm13869, Cat, Caprin1, ENSMUSG00000078091, A930018P22Rik, Prrg4, ENSMUSG00000098946, ENSMUSG00000099166, ENSMUSG00000099243, Bdnf, Nop10, Emc4, Katnbl1, Emc7, 4930533B01Rik, Grem1, Arhgap11a,
Aqr, Gm13972, Dph6, ENSMUSG00000085222, ENSMUSG00000103562, Spred1, Mir674, Fam98b, 4930412B13Rik, ENSMUSG00000045339, Gpr176, Eif2ak4, Chst14, Rmdn3, Gm14137, Dnajc17, Zfyve19, Ino80, Oip5os1, Ndufaf1, Rpap1, Zfp106, Snap23, Trp53bp1, Pdia3,
Catsper2, Serf2, Mfap1b, ENSMUSG00000081967, Ctdspl2, Mageb3, B2m, Sord, Coxfa4l3, Mir147, Slc30a4, Sqor, Dut, Cep152, Eid1, Secisbp2l, Fgf7, Dtwd1, Fam227b, Gabpb1, ENSMUSG00000098024, Usp8, Ap4e1, Itpripl1, Mrps5,
Zfp661, Mtln, Gm14009, Morrbid, Tmem87b, Fbln7, Chchd5, Slc20a1, ENSMUSG00000103532, Idh3b, Vps16, Pced1a, Ubox5, Fastkd5, Cenpb, Pank2, Prnp, Prn, Cds2, Shld1, Crls1, Gm14104, ENSMUSG00000083879, Gm36967, Snap25,
Mkks, Slx4ip, Gm56450, Jag1, ENSMUSG00000085640, Gm14062, Tasp1, ENSMUSG00000065769, Flrt3, Kif16b, Rps13-ps6, Rrbp1, Kat14, Pet117, Smim26, Gm14092, Gm11763, Naa20, A930019D19Rik, Ralgapa2, Napb, Cstdc2, 3300002I08Rik, Zfp442, Apmap
